# asthma

Organism: Mus musculus
Source: miEAA, MNDR mature

microRNAs (2):
- mmu-miR-155-5p
- mmu-miR-9-5p
